Disease: anal fistula
Species: Homo sapiens
Database: Rat Genome Database disease ontology annotations
Description: An anus disease characterized by is an abnormal connection between the epithelialised surface of the anal canal and the perianal skin.
Identifier: DOID:0060328
Synonyms: rectal fistula
Parent terms: is a rectal disease; is a Intestinal Fistula
Child terms with annotated genes: Rectovaginal Fistula (2)
Evidence codes: IAGP association of genotype and phenotype

Genes annotated directly (2):
- TMEM208 (transmembrane protein 208): IAGP from ClinVar PMID:25741868
- FGD1 (FYVE, RhoGEF and PH domain containing 1): IAGP from ClinVar PMID:11093277

Further genes annotated to more specific terms (2):
- ALX4 (ALX homeobox 4)
- SALL1 (spalt like transcription factor 1)
